PC(20:3(8Z,11Z,14Z)/15:0)
Homo sapiens, Harmonizome dataset HMDB Metabolites of Enzymes

Link: http://www.hmdb.ca/metabolites/HMDB08396
Set type: metabolite
Association: protein-metabolite associations by manual literature curation
Measurement: association by literature curation

Genes (77):
- ABCB4 (ATP binding cassette subfamily B member 4)
- APOA5 (apolipoprotein A5)
- ARFGAP1 (ARF GTPase activating protein 1)
- ATP10A (ATPase phospholipid transporting 10A (putative))
- ATP10B (ATPase phospholipid transporting 10B (putative))
- ATP10D (ATPase phospholipid transporting 10D (putative))
- ATP11A (ATPase phospholipid transporting 11A)
- ATP11B (ATPase phospholipid transporting 11B (putative))
- ATP11C (ATPase phospholipid transporting 11C (ATP11C blood group))
- ATP8A1 (ATPase phospholipid transporting 8A1)
- ATP8A2 (ATPase phospholipid transporting 8A2)
- ATP8B1 (ATPase phospholipid transporting 8B1)
- ATP8B2 (ATPase phospholipid transporting 8B2)
- ATP8B3 (ATPase phospholipid transporting 8B3)
- ATP8B4 (ATPase phospholipid transporting 8B4 (putative))
- ATP9A (ATPase phospholipid transporting 9A)
- BDH1 (3-hydroxybutyrate dehydrogenase 1)
- CEPT1 (choline/ethanolamine phosphotransferase 1)
- CHKA (choline kinase alpha)
- CHPT1 (choline phosphotransferase 1)
- CLC (Charcot-Leyden crystal galectin)
- LCAT (lecithin-cholesterol acyltransferase)
- LPCAT1 (lysophosphatidylcholine acyltransferase 1)
- LPCAT2 (lysophosphatidylcholine acyltransferase 2)
- LPCAT3 (lysophosphatidylcholine acyltransferase 3)
- LRAT (lecithin retinol acyltransferase)
- LYPLA1 (lysophospholipase 1)
- LYPLA2 (lysophospholipase 2)
- MOGAT2 (monoacylglycerol O-acyltransferase 2)
- PCTP (phosphatidylcholine transfer protein)
- PCYT1A (phosphate cytidylyltransferase 1A, choline)
- PCYT1B (phosphate cytidylyltransferase 1B, choline)
- PEBP1 (phosphatidylethanolamine binding protein 1)
- PEBP4 (phosphatidylethanolamine binding protein 4)
- PEMT (phosphatidylethanolamine N-methyltransferase)
- PITPNA (phosphatidylinositol transfer protein alpha)
- PITPNB (phosphatidylinositol transfer protein beta)
- PITPNM1 (phosphatidylinositol transfer protein membrane associated 1)
- PITPNM2 (phosphatidylinositol transfer protein membrane associated 2)
- PITPNM3 (PITPNM family member 3)
- PLA2G10 (phospholipase A2 group X)
- PLA2G12A (phospholipase A2 group XIIA)
- PLA2G12B (phospholipase A2 group XIIB)
- PLA2G15 (phospholipase A2 group XV)
- PLA2G1B (phospholipase A2 group IB)
- PLA2G2A (phospholipase A2 group IIA)
- PLA2G2C (phospholipase A2 group IIC)
- PLA2G2D (phospholipase A2 group IID)
- PLA2G2E (phospholipase A2 group IIE)
- PLA2G2F (phospholipase A2 group IIF)
- PLA2G3 (phospholipase A2 group III)
- PLA2G4A (phospholipase A2 group IVA)
- PLA2G4B (phospholipase A2 group IVB)
- PLA2G4C (phospholipase A2 group IVC)
- PLA2G4D (phospholipase A2 group IVD)
- PLA2G4E (phospholipase A2 group IVE)
- PLA2G4F (phospholipase A2 group IVF)
- PLA2G5 (phospholipase A2 group V)
- PLA2G6 (phospholipase A2 group VI)
- PLB1 (phospholipase B1)
- PLCD3 (phospholipase C delta 3)
- PLD1 (phospholipase D1)
- PLD2 (phospholipase D2)
- PLD3 (phospholipase D family member 3)
- PLD4 (phospholipase D family member 4)
- PLD6 (phospholipase D family member 6)
- PLSCR1 (phospholipid scramblase 1)
- PLSCR2 (phospholipid scramblase 2)
- PLSCR3 (phospholipid scramblase 3)
- PLSCR4 (phospholipid scramblase 4)
- PLSCR5 (phospholipid scramblase family member 5)
- PLTP (phospholipid transfer protein)
- PNPLA6 (patatin like domain 6, lysophospholipase)
- PTDSS1 (phosphatidylserine synthase 1)
- SCGB1A1 (secretoglobin family 1A member 1)
- SGMS1 (sphingomyelin synthase 1)
- SGMS2 (sphingomyelin synthase 2)
